Relations of Homo sapiens CD86 in curated interaction databases, through Pathway Commons

CD86 interacts with CD28 (IntAct/DIP/HPRD) [PMID 11021528, 21931534, 27708164]; CD80 (IntAct/BioGRID/HPRD) [PMID 12606712, 25241761]; CTLA4 (IntAct/BioGRID/HPRD) [PMID 11279501, 21982860, 25241761]; ECE2 (IntAct/BioGRID) [PMID 21988832]; EEF1AKMT4 (IntAct/BioGRID) [PMID 21988832]; EEF1AKMT4-ECE2 (IntAct/BioGRID) [PMID 21988832]; MARCHF1 (BioGRID) [PMID 21896490]; MARCHF8 (BioGRID/HPRD) [PMID 12582153]; PARP1 (IntAct/BioGRID) [PMID 21988832]; RIGI (BioGRID) [PMID 32513696]; TAF1 (BIND) [PMID 12808131].